TBX5 (T-box transcription factor 5)
Homo sapiens, ChEA3, GTEx co-expression library

Content: the 300 genes whose expression follows the factor's most closely across GTEx samples

Co-expressed genes (300):
MYL4, MYL7, SBK2, PXDNL, MYH6, PAM, CORIN, LINC01954, MYBPHL, TBX20, NALF2, TNNT2, LINC01880, ACTC1, ITGB1BP2, BMP10, MYBPC3, NKX2-5, ADAMTS7, NPPA, MYLK3, RABGAP1L, OTOGL, TECRL, RYR2,
NMRK2, NEBL, WASHC2EP, OR10P1, PLA2G5, SBK3, CIB2, PRKAG2, CASQ2, DAND5, NAV2-AS2, CRIP2, SCN5A, RBPMS2, ANKRD1, HSPB3, MYOZ2, SLC4A3, CISTR, POPDC2, SHD, UQCRB, NTMT2, FITM2, HCN4,
MIR4432HG, FABP3, RD3L, TNNI3K, SLC25A4, NDUFAB1, LINC00881, IGSF5, NRTN, DKK3, NPY6RP, ADAMTSL2, TMEM182, LAPTM4B, LINC02517, CCDC141, ATP2A2, ADGRD1, ADRB1, ALPK2, SLC8A1, TSPAN18, FGF12, ARMH3, TNNI3,
NES, EIF1B, HRC, CACNA1C-IT2, ADPRHL1, C14orf180, ASPG, SLC41A1, GRXCR2, LINC02502, HHATL, LDB3, TMT1B, LRRC10, DHRS7C, HSPB7, MPP3, RNF207, EDA, ATP5PF, KRABD3, ATP5PD, NDUFA11, MYOM2, MYZAP,
CSRP3, RILPL1, COX7B, MDH1, PKP2, WNK2, RBM20, TPM1, CYCS, ATP5MC3, NDUFA8, NDUFA1, HTRA3, GATA4, PLN, COX7C, MTUS2, FBXO40, NDUFB1, ATP5PO, ATP5MC1, CHRNE, FHOD3, TRIM55, CDH2,
MFN2, OXCT2P1, SMPX, PDHA1, COXFA4, DOK7, MIR208A, NDUFA6, CKMT2, LINC01629, KLHL31, NKX2-6, TCAP, SYNPO2L, SSTR5-AS1, CSDC2, COX6B1, COX7A1, ATP5MG, LINC01460, NPPB, NDUFA12, ASAH1, EXOG, NTN1,
MSRB2, USP28, PRR32, PLCXD3, PDE1C, FAM216B, SSTR5, CYP2J2, UQCRH, PCOLCE2, IDI2-AS1, TENM2, CHCHD10, UQCR11, IDH3A, GJA3, INKA2-AS1, B3GLCT, SGCG, CPT1B, KCNIP2, CHRM2, HSPB2, NDUFS5, HACD1,
COX5B, MLYCD, MYH7B, SDHA, GPD1L, MPC1, NDUFC1, KLHL7, CPNE5, BCO2, SRL, PKIG, LINC01844, ATP5F1C, PEBP4, LINC00458, ENG, NDUFB3, UQCC2, GOT1, DGLUCY, TIMM21, FAM78A, PTDSS1, S100A1,
NDUFS6, LINC01128, TMOD1, ATP5ME, NDUFA13, GATB, SMIM30, MB, DIRAS1, MT1HL1, MGAT5, ISOC1, GXYLT2, FILIP1, ATP5F1A, TMEM178B, COX5A, LPAR3, B3GALNT1, HADHB, SLC25A11, ATP5MK, DMAC2, UQCRC2, NNT,
MTIF3, ATP5F1B, NDUFB6, UNC5B-AS1, TIMMDC1, C1orf105, NDUFB2, ZNF208, LRRFIP2, CRYAB, NHLRC2, SMAD6, COG5, CYGB, MTCP1, COX4I2, COX6C, MAPKAPK2, LMOD2, NDUFS8, LINC01545, MTHFR, PCARE, LAMB2, ACTN2,
MICOS10, VWDE, PPP2R3B, PLPP7, SIPA1L2, DYRK2, COX4I1, ATP5PB, PRKACA, COX8A, SLC25A3, PDE3A, PPARGC1A, DCUN1D2, MGST3, FBLN2, RGS3, NDUFB4, MAPKAPK3, BAMBI, KGD4, PDLIM5, PPIL1, ACO2, F8,
NDUFV1, DSCAS, PPP1R3G, NUDT8, CLGN, UQCRC1, RDH14, MYOM1, CYSLTR2, CCDC8, OXCT1, COX14, TRAK1, FITM1, KRABD2, B3GALT2, IMMT, FUNDC2, MTHFD2P1, ADCY6, DECR1, FH, NDUFB7, NDUFV3, MCRS1
